# HOXA5 (homeobox A5)

Organism: Homo sapiens
Source: ChIP-Atlas target genes
Method: ChIP-seq peaks within 1 kb of the transcription start site, averaged over public experiments; at most 1,000 genes are listed

Genes ranked by mean peak score (1000):
XKR7, IQSEC3, NPAS4, HTR5A, L1CAM, RAB37, CELSR3, GLRA1, MTRNR2L2, DEPP1, BARHL1, MTRNR2L8, CPLX2, TBC1D10B, MYL11, CHGB, LHFPL5, EPHA10, NRL, DCAF11, SCRT1, SNAP25, VGF, ING3, GDAP1L1,
MAPK8IP2, CCDC92B, NPPB, PTPRN, HES3, SLC39A3, SLC12A5, HPCA, SCRT2, CHRNB2, KCNK12, GRM1, ANK1, CHGA, SRRM3, SH2D3C, NTSR2, SST, OGDHL, VWC2L, MMP24, PDE4C, CHRM4, KCNH6, ANKRD1,
UNC80, STMN3, SEZ6, USP40, SCGN, AKAIN1, NRSN1, RGPD2, RGPD1, PGBD5, RANBP3, SEZ6L2, DNAJC6, ASPHD1, PRMT5, RIN2, WDR74, IPO4, MARCHF4, PDE1C, RBM28, TMEM181, CRH, SVOP, PLEKHM3,
SCAMP5, GRM2, KANSL3, PEX3, ADAT2, IRF9, STAT3, PPP3CA, CDK5RAP1, RABGGTA, SLC7A6OS, PRMT7, CLVS1, H4C12, TMEM242, LRRC59, NUF2, TPH2, OTX1, GPR6, GRIA2, MED23, TRIP4, HS3ST2, KCNH4,
AP3B2, SCFD1, COPS7B, RBL2, STX16, MRPL44, ABCC6, NDUFS3, KBTBD4, KATNA1, DPY19L4, RPS7, POLR2J3, FRA10AC1, BICDL1, SIRT4, TACO1, NME1-NME2, NME1, PSMD3, GCFC2, GTF3C3, SYNDIG1L, GPR78, SCAND1,
TOB1, TIGD1, EIF4E2, GPR158, DDX1, VPS25, ID2, KLF11, ZC3H7A, INTS12, GSTCD, ANKRD34C, SNRPB2, POLR2C, HDAC2, DTD2, SMARCD2, DRG2, SPOP, DHDDS, ZNF165, NDUFAF5, ESF1, ACSL3, RAB5IF,
CYB5R4, PTPRS, LARP1, H4C3, IKZF3, KDM3A, OPRM1, FAM53C, CDC25C, TSPAN10, NPLOC4, ACTL6B, RUNDC3A, USPL1, NEURL2, HMGB1, CTSA, CDIP1, AAR2, FUS, EAPP, NMS, HTR1A, TMEM230, RETSAT,
S100A8, HEATR5A, EXOC2, RNF130, EPM2A, SPTSSA, HRH3, OSBPL9, ABCA3, DUS1L, PCNA, RHOB, SRSF6, CTNNB1, DMAP1, PRR13, CCDC88A, TTI2, MRPL58, TOB2, ZER1, FAM163B, SCG3, FN1, SF3A3,
FMNL3, TEFM, LHX3, STK25, NOL7, WFDC3, DNTTIP1, EVI5, CALM1, ARL6IP1, TM9SF1, CEBPB, MRPL3, TMEM179, HBQ1, DCP1A, MFF, PSMF1, FOXQ1, COMMD2, SYN1, MOB4, NUP54, SLC25A10, RBM45,
MNAT1, MRPS31, HAAO, AATF, POLR3E, H4C11, UBE2Q1, TRIM67, SSBP1, TMEM186, PMM2, ALG10B, TSEN15, SMPD3, SAR1B, ZNFX1, NPDC1, BAIAP2, SYP, MTF2, SLC45A4, ACSL6, PHF14, PCK2, MRPL21,
IGHMBP2, BMS1, SNRPB, SMG8, H1-10, APOB, NBPF1, PMS2, AIMP2, CCNC, RFC1, H1-4, RBBP5, ANAPC11, ALYREF, CPNE4, E2F6, RUSF1, RAD54L2, STX18, POLDIP3, NDUFC2-KCTD14, NDUFC2, KRR1, SF3B6,
NDUFS7, FAM228B, H2BC17, H2AC17, CSRNP2, YARS1, S100PBP, IL11RA, FAM227B, DTWD1, ZFYVE27, GTF2H2C_2, COMMD1, CCT4, RMND5A, NDUFAF1, EMC9, ATP6V1B2, VRK2, USP30, H4C2, NXF1, MAT2A, CMTR2, WDR36,
TINF2, CTXN2, NEK7, EIF2D, CALM2, MRPL40, HIRA, FAM177A1, CPNE9, SRSF2, NET1, MFSD11, CRLS1, NAA20, GTF2H2C, CFAP36, CCDC59, RPL10A, NDUFA12, RPTOR, PAQR4, TOP3B, GOT2, SLX9, LONP2,
ABCC11, TMEM248, NHLRC1, HSPA1B, DHRS2, VTA1, NMBR, MTIF2, UGDH, HECTD1, CCNL1, IL9, ATP5F1E, WASHC2C, H4C15, H4C14, GRIN1, PMVK, N4BP2L1, PTGES3, TFRC, CWC25, COPS8, TMEM101, MAPK8IP1,
EIF4A3, TSN, IDH3B, PRDX1, FRG1, EIF2B3, AGPS, MEIS1, MAN2C1, BRMS1L, TMA16, PYURF, PIGY, PET117, PCID2, KAT14, HERC3, CUL4A, UNC13A, GARS1, DCAF10, ALKBH2, ZNF341, SNX17, EIF2B4,
LATS1, H3-3B, TAF1C, RPL5, CPPED1, FAAH, EDC4, ZCCHC3, DRAP1, C11orf68, PSMD6, CNPY3, ANKAR, TMEM41A, RPL38, PYGB, POLR3D, PIK3R3, HNRNPH1, TATDN3, SURF6, SEC23A, NSL1, NUCLEOLIN, AMER3,
RANBP2, MIA2, GTF2H2, RPL27, RBSN, CITED2, TMEM106B, ROMO1, PGRMC2, NFS1, CLU, RIF1, LEMD3, CSTF1, AURKA, ODC1, ZBTB4, SGF29, POLR2A, SLC25A51, RPL37, GLUL, GDAP1, DHRS4, ABT1,
AARS2, TRDMT1, HSP90AA1, MYLIP, CENPA, TTC4, SLC25A21, MRPL16, EEF2K, BNIP1, RPL22, MITD1, AP3S2, TSEN54, NABP1, HNRNPAB, CASKIN2, SSNA1, SMIM8, RPL31, ANAPC2, JPT1, ANKRD36C, ZC3H6, TRMT61B,
ZNF473, VRK3, SEC14L1, MRPS23, DDX18, TRPC4AP, SUPT3H, SRSF7, PARL, PKP4, HMGA1, FAN1, NOP9, DHRS1, SPHK1, RBM12, CPNE1, SGK1, POLR1H, DENR, WDR24, UQCC1, SLC30A6, C17orf75, H2AX,
ALG1, NSFL1C, KCNB1, GEMIN2, CLK1, ATF3, XRN2, MRPL1, KDM2A, HERPUD1, NFAT5, TSLIG3C, C12orf57, SRSF3, MTX2, HSPE1-MOB4, HSPE1, HSPD1, AKAP11, DBI, CRBN, C2orf76, CCR7, RBBP6, NOXA1,
TBC1D13, RNF103, DIMT1, ZNF205, TPD52L2, SLBP, MRPS34, EME2, ARK2N, RPS19, POLR3G, MBLAC2, WTAP, SOD2, HEMK2, MARCHF11, C8orf33, WDR70, VPS33A, UNC50, DDX19A, COA5, CNPPD1, EXOSC6, TRIB3,
SECISBP2L, P4HA1, GPRC5B, NEU1, ENO1, EBAG9, TOR1AIP1, STAT1, MDP1, JUNB, IFT38, THOC1, NFKBIZ, FTL, UGT2B11, SEC13, PLS1, NOC3L, CERS6, RSPH3, ZNF461, GJA10, MRPL12, MAPK14, CNKSR3,
BUD13, ANKRD40, UBOX5, NCOA3, FASTKD5, CNTRL, C5, TRAPPC6B, SDR39U1, NSUN5, EFCAB13, WDFY1, PSMA1, MRPL39, TSLIG3B, DNAJC19, WDR11, TOMM22, SLC1A5, RPS20, HAL, VPS16, PCED1A, NUFIP2, VPS9D1,
SNRPD1, CCZ1B, STEAP1, MTERF1, MAP1LC3B, FBXO31, ZNF554, RIOK1, CAGE1, C6orf89, TAF11, RBM18, MRRF, GADD45A, AQR, TOP1, RTTN, MFAP3, FAM114A2, CCN2, TIPARP, ATG16L1, SRFBP1, SNAP47, JMJD4,
AP3S1, ZBTB45, TANK, SLC17A1, PSMA6, PAFAH2, MRPL28, AIP, TUBB4B, CCDC150, TBL3, RPL23, AGFG1, TUBGCP3, STAU1, NSA2, IER5, GFM2, DDX27, STOML2, MAGEF1, FZD5, FANCD2, METTL9, EIF3G,
DUS2, DDX28, DCLRE1C, CDC16, AGMAT, XPO5, WWOX, TEX14, RAD51C, PTDSS1, POLH, PMPCB, NUDT15, NUBP1, MTERF3, LOC112694756, GLS, ARFGEF2, OSBPL8, H1-2, G6PC3, DPP9, TRMT44, POLR2J, KCTD18,
ACOX3, TMX4, HEXB, CCDC107, C14orf119, ACIN1, ZNF337, THUMPD1, SLC38A2, ELK4, STIP1, PUM2, NR1H3, MARCHF8, ACP2, ZNF843, SRP54, SNAPC5, RPL37A, NUP153, ESYT3, CPSF1, C4B_2, C4B, MRPS26,
MCAT, CDCA7, BRD2, ACYP2, TXNIP, PIGF, NFKBIA, NDUFAB1, CRIPT, CCDC126, RAD50, BIRC6, ZNF76, SLC38A1, C19orf53, C10orf88, TMEM222, SNRPE, BTG1, TK1, SMOX, MRPS15, CTNNBL1, INSR, PLAG1,
NOB1, CHCHD7, APOA2, COX16, RPS15, PREPL, PCSK9, FITM2, CEP295, CAMKMT, RSRP1, RBL1, RALGAPA1, DDX5, ATP5F1B, TOMM5, TAP1, SLC35A3, PSMB9, NOL11, LSR, FCSK, TSFM, TANGO6, RHBDD1,
HAPSTR1, RTEL1, PELI1, KMT2D, DSTYK, CISD1, MTRFR, UGT2B10, TOMM6, RTF2, R3HCC1, PGS1, NECAP2, KIF16B, GINS1, ERN1, ANO10, ABHD5, ZNF133, ZBTB9, RRP15, PSMB5, PMS1, ORMDL1, G2E3,
SPNS1, KCTD5, HEATR1, GCLC, CCAR2, SMG1, MYH7B, GSS, GLG1, B2M, ADPRS, XKR4, NHERF1, PRKDC, MPHOSPH10, MCM4, MCEE, ADPGK, WDR35, TMEM268, PDRG1, KLLN, IQCB1, GPN1, EAF2,
CCDC121, ATR, VPS72, KIF15, KIAA1143, AGGF1, ZNF783, TMSB10, NGDN, LRRC37A3, AGK, SLC24A1, NAGPA, LUC7L2, INTS14, IER3, FAM120B, ZNF878, TRMU, SLC9A8, LMCD1, GORASP2, TRMT6, PHF1, PFDN4,
MCM8, MC1R, ZSCAN12, ZKSCAN4, TPK1, TAF8, TAF4, SPTBN4, RPS15A, DUSP1, DNAJC2, LUC7L, HUS1, H4C5, CUL7, ZNG1E, ZNG1C, FAM117A, DHX40, DDIT4, TDRKH, SRPK1, NOP58, NDUFS8, MRPL38,
NCOA7, HDDC2, EIF3CL, EIF3C, CSE1L, ATAT1, ACTR3, SLC44A1, RGPD8, RGPD6, RGPD5, RBCK1, MARCHF7, LAMTOR5, INO80C, GID8, DIDO1, TCF12, REXO5, NUS1, KNL1, ID1, SACK1D, ERI2, PARP2,
ECI1, CKMT1B, ASNS, RSL1D1, PSMD12, PRORP, PPP2R3C, LRPAP1, ZNF212, VPS37A, RPS10-NUDT3, RPS10, MRPS5, DCPS, CNOT7, GTF3C6, POFUT3, UCKL1, PRLHR, USP42, TMEM198, SUGP2, SNX5, SNF8, OPA1,
MGME1, H1-0, FAM133B, CHPF, ARMC6, AMZ2, U2SURP, TRIM44, DYNLT2, LDHA, HMGN4, FANCL, ERMARD, CROT, ALG6, POR, PLCB1, MIEN1, IMPDH2, GPATCH1, GAN, DDX39B, ZNF721, TMEM121B, SETD6,
PIGG, MAFB, DHX8, CTDP1, CRB1, ADAM17, SPRYD4, SERPINB9, RABL2B, PPP4R3B, PDXDC1, NME6, H3C3, ANKRD36, UTP3, STK4, SAYSD1, EIF4G2, USP45, TRAF6, SLC35F5, RAG1, NEDD9, CDC73, BIRC5,
ARHGEF12, ZCCHC7, UTP11, TSSC4, SIRT1, SCAPER, RPL12, PYCR1, PIGU, LUC7L3, LRSAM1, KIAA1586, ITFG2, COG7, C15orf40, TTPAL, LRIF1, H2AC19, H2AC18, DRD2, C2CD5, ZSWIM7, YWHAG, TTC19, SLC25A4,
MRPL53, LRP6, INTS5, EXD2, BSX, SKIC2, POLE4, OTUD7B, NELFE, GOPC, EEF1AKMT4-ECE2, EEF1AKMT4, ALG3, ALDOA, ZNF706, SARAF, RPS3A, PPP6R1, PIGBOS1, PIGB, NFU1, MLXIP, FTCDNL1, CBFB, ZNF23,
TRA2B, MRPS2, H4C4, DNER, CUL9, PIERCE1, ATF4, UFL1, PHF3, MRPL19, ERLEC1, DPH1, ASB3, TTI1, TBCD, RPRD1B, PRODH2, DIP2B, RPS12, PBLD, HNRNPH3, FBXW2, AHCTF1, USP31, HINT3
